# TRIM24 (tripartite motif containing 24)

Organism: Homo sapiens
Source: TransmiR v3, ChIP-seq

Level 1: binding at a predicted promoter (221):
hsa-mir-550a-1, hsa-mir-190a, hsa-mir-8057, hsa-mir-132, hsa-mir-4755, hsa-mir-8089, hsa-mir-5703, hsa-mir-6777, hsa-mir-4665, hsa-mir-10397, hsa-mir-320b-1, hsa-mir-6818, hsa-mir-6505, hsa-mir-4747, hsa-mir-644a, hsa-mir-3664, hsa-mir-146b, hsa-mir-4697, hsa-mir-12119, hsa-mir-12124, hsa-mir-3183, hsa-mir-4709, hsa-mir-12122, hsa-mir-4273, hsa-mir-6784,
hsa-mir-451a, hsa-mir-6724-3, hsa-mir-563, hsa-mir-9851, hsa-mir-1184-1, hsa-mir-4644, hsa-mir-3198-1, hsa-mir-6724-4, hsa-mir-3927, hsa-mir-183, hsa-mir-101-1, hsa-mir-9903, hsa-mir-5188, hsa-mir-5696, hsa-mir-4706, hsa-mir-4503, hsa-mir-3180-5, hsa-mir-4304, hsa-mir-5787, hsa-mir-4514, hsa-mir-1302-9, hsa-mir-5186, hsa-mir-659, hsa-mir-3529, hsa-mir-6511a-2,
hsa-mir-96, hsa-mir-4732, hsa-mir-10396b, hsa-mir-342, hsa-mir-760, hsa-mir-604, hsa-mir-10392, hsa-mir-9899, hsa-mir-1302-2, hsa-mir-6724-1, hsa-mir-6529, hsa-mir-10398, hsa-mir-597, hsa-mir-1225, hsa-mir-8075, hsa-let-7f-1, hsa-mir-1199, hsa-mir-1289-1, hsa-mir-3665, hsa-mir-1302-3, hsa-mir-3134, hsa-mir-1205, hsa-mir-3188, hsa-mir-3671, hsa-mir-106b,
hsa-mir-6090, hsa-mir-3180-2, hsa-mir-1231, hsa-mir-6842, hsa-mir-203b, hsa-mir-1303, hsa-mir-3180-3, hsa-mir-3675, hsa-mir-12115, hsa-mir-4794, hsa-mir-1305, hsa-mir-1302-10, hsa-mir-4692, hsa-mir-6757, hsa-mir-6795, hsa-mir-6129, hsa-mir-3928, hsa-mir-4632, hsa-mir-10396a, hsa-mir-564, hsa-mir-101-2, hsa-mir-3908, hsa-mir-7849, hsa-mir-6871, hsa-mir-12132,
hsa-mir-4508, hsa-mir-612, hsa-mir-4677, hsa-mir-129-1, hsa-mir-8065, hsa-mir-1184-3, hsa-mir-15b, hsa-mir-3180-1, hsa-mir-4674, hsa-mir-33b, hsa-mir-8084, hsa-mir-938, hsa-mir-1301, hsa-mir-3174, hsa-mir-6767, hsa-mir-4746, hsa-mir-16-2, hsa-mir-3197, hsa-mir-4672, hsa-mir-6721, hsa-mir-1206, hsa-mir-5087, hsa-mir-4442, hsa-mir-1538, hsa-mir-7155,
hsa-mir-12136, hsa-mir-548v, hsa-mir-1207, hsa-mir-4515, hsa-mir-5707, hsa-mir-943, hsa-mir-144, hsa-mir-4660, hsa-mir-4671, hsa-mir-4731, hsa-mir-301b, hsa-mir-25, hsa-mir-6770-2, hsa-mir-6859-2, hsa-mir-4308, hsa-mir-6835, hsa-mir-8069-2, hsa-mir-663a, hsa-mir-3680-2, hsa-mir-130b, hsa-mir-7973-2, hsa-mir-4678, hsa-mir-12130, hsa-mir-6736, hsa-mir-6083,
hsa-mir-93, hsa-mir-6516, hsa-mir-5089, hsa-mir-10525, hsa-mir-3180-4, hsa-mir-3714, hsa-mir-649, hsa-mir-6819, hsa-mir-6755, hsa-mir-4802, hsa-mir-4530, hsa-mir-1184-2, hsa-mir-5002, hsa-mir-6880, hsa-mir-7-1, hsa-mir-7846, hsa-mir-8078, hsa-mir-4642, hsa-mir-12127, hsa-mir-7-3, hsa-mir-613, hsa-mir-6815, hsa-mir-5704, hsa-mir-3661, hsa-mir-3610,
hsa-mir-4521, hsa-mir-4488, hsa-mir-4444-1, hsa-mir-6724-2, hsa-mir-10400, hsa-let-7d, hsa-mir-219a-1, hsa-mir-1234, hsa-mir-5690, hsa-mir-6879, hsa-mir-4518, hsa-mir-7112, hsa-mir-4734, hsa-mir-6738, hsa-mir-4484, hsa-mir-34a, hsa-mir-3650, hsa-mir-10395, hsa-mir-7850, hsa-mir-4289, hsa-mir-1470, hsa-mir-212, hsa-mir-4522, hsa-mir-4751, hsa-mir-4779,
hsa-mir-4800, hsa-mir-4793, hsa-mir-3648-2, hsa-mir-9-3, hsa-mir-5684, hsa-mir-12135, hsa-mir-6859-4, hsa-mir-607, hsa-mir-12129, hsa-mir-6132, hsa-mir-3688-2, hsa-mir-10401, hsa-mir-3649, hsa-mir-3648-1, hsa-mir-10399, hsa-let-7a-1, hsa-mir-3919, hsa-let-7i, hsa-mir-6796, hsa-mir-4322, hsa-mir-6805

Level 2: binding at a promoter supported by high-throughput data (386):
hsa-mir-550a-2 hsa-mir-3179-1 hsa-mir-5000 hsa-mir-4467 hsa-mir-578 hsa-mir-4673 hsa-mir-652 hsa-mir-6734 hsa-mir-5697 hsa-mir-6745 hsa-mir-580 hsa-mir-326 hsa-mir-6786 hsa-mir-3176 hsa-mir-3944 hsa-mir-1302-11 hsa-mir-3680-1 hsa-mir-1343 hsa-mir-940 hsa-mir-550a-3 hsa-mir-4803 hsa-mir-5001 hsa-mir-6509 hsa-mir-1233-2 hsa-mir-3135a
hsa-mir-6849 hsa-mir-1537 hsa-mir-1302-4 hsa-mir-576 hsa-mir-548d-1 hsa-mir-941-5 hsa-mir-5584 hsa-mir-6504 hsa-mir-4315-2 hsa-mir-6079 hsa-mir-3653 hsa-mir-636 hsa-mir-4647 hsa-mir-3939 hsa-mir-6893 hsa-mir-1292 hsa-mir-29b-2 hsa-mir-6822 hsa-mir-5581 hsa-mir-4635 hsa-mir-153-2 hsa-mir-4738 hsa-mir-4511 hsa-mir-28 hsa-mir-4688
hsa-mir-6869 hsa-mir-941-4 hsa-mir-6845 hsa-mir-6876 hsa-mir-6070 hsa-mir-4320 hsa-mir-1302-5 hsa-mir-1273c hsa-mir-4745 hsa-mir-3692 hsa-mir-4676 hsa-mir-632 hsa-mir-4774 hsa-mir-3657 hsa-mir-29c hsa-mir-3179-4 hsa-mir-658 hsa-mir-6770-1 hsa-mir-6888 hsa-mir-340 hsa-mir-4786 hsa-mir-616 hsa-mir-548aq hsa-mir-6511b-1 hsa-mir-4664
hsa-mir-761 hsa-mir-4777 hsa-mir-621 hsa-mir-583 hsa-mir-4663 hsa-mir-4646 hsa-mir-601 hsa-mir-6766 hsa-mir-1204 hsa-mir-30c-2 hsa-mir-3171 hsa-mir-3181 hsa-mir-4720 hsa-mir-548o-2 hsa-mir-6832 hsa-mir-499a hsa-mir-30c-1 hsa-mir-4657 hsa-mir-30d hsa-mir-3978 hsa-mir-591 hsa-mir-619 hsa-mir-4761 hsa-mir-4723 hsa-mir-6852
hsa-mir-6775 hsa-mir-5687 hsa-mir-625 hsa-mir-4640 hsa-mir-1227 hsa-mir-103a-1 hsa-mir-6833 hsa-mir-4498 hsa-mir-1294 hsa-mir-6877 hsa-mir-30a hsa-mir-16-1 hsa-mir-1278 hsa-mir-1229 hsa-mir-99b hsa-mir-3130-2 hsa-mir-548e hsa-mir-628 hsa-mir-6846 hsa-let-7g hsa-mir-4257 hsa-mir-3150a hsa-mir-7107 hsa-mir-7110 hsa-mir-148a
hsa-mir-5090 hsa-mir-193a hsa-mir-3609 hsa-mir-4451 hsa-mir-4651 hsa-mir-4633 hsa-mir-6861 hsa-mir-4707 hsa-mir-6811 hsa-mir-4427 hsa-mir-1285-1 hsa-mir-548n hsa-mir-3616 hsa-mir-320a hsa-mir-4655 hsa-mir-574 hsa-mir-1233-1 hsa-mir-5094 hsa-mir-6814 hsa-mir-6847 hsa-mir-6868 hsa-mir-1296 hsa-mir-6807 hsa-mir-345 hsa-mir-6806
hsa-mir-641 hsa-mir-1255a hsa-mir-4701 hsa-mir-26a-1 hsa-mir-620 hsa-mir-3121 hsa-mir-4724 hsa-mir-548ar hsa-mir-7150 hsa-mir-6512 hsa-mir-941-1 hsa-mir-3177 hsa-mir-6779 hsa-mir-586 hsa-mir-3936 hsa-mir-3161 hsa-mir-4787 hsa-mir-3662 hsa-mir-6508 hsa-mir-5096 hsa-mir-6511a-1 hsa-mir-4306 hsa-mir-6513 hsa-mir-1236 hsa-mir-5194
hsa-mir-939 hsa-mir-3679 hsa-mir-1288 hsa-mir-4449 hsa-mir-3941 hsa-mir-3170 hsa-mir-577 hsa-mir-595 hsa-mir-30b hsa-mir-6853 hsa-mir-4698 hsa-mir-5009 hsa-mir-203a hsa-mir-5706 hsa-mir-3116-1 hsa-mir-548ac hsa-mir-6776 hsa-mir-339 hsa-mir-210 hsa-mir-548c hsa-mir-34c hsa-mir-3611 hsa-mir-23a hsa-mir-7706 hsa-mir-548s
hsa-mir-647 hsa-mir-937 hsa-mir-4295 hsa-mir-4424 hsa-mir-1469 hsa-mir-6739 hsa-mir-30e hsa-mir-555 hsa-mir-6770-3 hsa-mir-921 hsa-mir-6794 hsa-mir-7705 hsa-mir-3938 hsa-mir-4292 hsa-mir-6803 hsa-mir-4519 hsa-mir-3605 hsa-mir-1273g hsa-mir-6892 hsa-mir-6878 hsa-mir-4700 hsa-mir-4799 hsa-mir-484 hsa-mir-4784 hsa-mir-378d-2
hsa-mir-3684 hsa-mir-556 hsa-mir-4775 hsa-mir-5699 hsa-mir-6740 hsa-mir-1293 hsa-mir-630 hsa-mir-1914 hsa-mir-922 hsa-mir-4448 hsa-mir-26b hsa-mir-1286 hsa-mir-7854 hsa-mir-3115 hsa-mir-1273d hsa-mir-6856 hsa-mir-149 hsa-mir-765 hsa-mir-6827 hsa-mir-1908 hsa-mir-3137 hsa-mir-6773 hsa-mir-6741 hsa-mir-4681 hsa-mir-6859-3
hsa-mir-590 hsa-mir-4470 hsa-mir-4480 hsa-mir-5586 hsa-mir-1273f hsa-mir-4485 hsa-mir-1226 hsa-mir-6882 hsa-mir-4639 hsa-mir-548j hsa-mir-6789 hsa-mir-4685 hsa-mir-4768 hsa-mir-4648 hsa-mir-6848 hsa-mir-4668 hsa-mir-27a hsa-mir-3658 hsa-mir-6830 hsa-mir-5695 hsa-mir-4315-1 hsa-mir-4726 hsa-mir-365b hsa-mir-548a-3 hsa-mir-26a-2
hsa-mir-6821 hsa-mir-375 hsa-mir-4658 hsa-mir-1825 hsa-mir-6746 hsa-mir-1237 hsa-mir-624 hsa-mir-6511b-2 hsa-mir-6506 hsa-mir-8072 hsa-mir-941-2 hsa-mir-8055 hsa-mir-1284 hsa-mir-3613 hsa-mir-762 hsa-mir-6804 hsa-mir-6881 hsa-mir-6859-1 hsa-mir-3677 hsa-mir-4653 hsa-mir-548aa-2 hsa-mir-8086 hsa-mir-1180 hsa-mir-5095 hsa-mir-6831
hsa-mir-1255b-2 hsa-mir-1322 hsa-mir-634 hsa-mir-941-3 hsa-mir-3162 hsa-mir-3173 hsa-mir-107 hsa-mir-562 hsa-mir-5191 hsa-mir-7106 hsa-mir-4721 hsa-mir-3942 hsa-mir-4436b-1 hsa-mir-378g hsa-mir-4659a hsa-mir-324 hsa-mir-34b hsa-mir-140 hsa-mir-1909 hsa-mir-5585 hsa-mir-4654 hsa-mir-3163 hsa-mir-1276 hsa-mir-4469 hsa-mir-4263
hsa-mir-4422 hsa-mir-7108 hsa-mir-3656 hsa-mir-6735 hsa-mir-6802 hsa-mir-6732 hsa-mir-4722 hsa-mir-6874 hsa-mir-4804 hsa-mir-3200 hsa-mir-5688 hsa-mir-648 hsa-mir-8066 hsa-mir-4669 hsa-mir-3128 hsa-mir-4782 hsa-mir-6515 hsa-mir-4499 hsa-mir-600 hsa-mir-125a hsa-mir-5682 hsa-mir-1244-1 hsa-mir-3155a hsa-mir-6717 hsa-mir-365a
hsa-mir-3138 hsa-mir-33a hsa-mir-566 hsa-let-7e hsa-mir-6816 hsa-mir-15a hsa-mir-558 hsa-mir-24-2 hsa-mir-5091 hsa-mir-4439 hsa-mir-1248 hsa-mir-193b hsa-mir-6829 hsa-mir-6726 hsa-mir-3127 hsa-mir-6866 hsa-mir-3133 hsa-mir-6769a hsa-mir-3139 hsa-mir-551b hsa-mir-1266 hsa-mir-5006 hsa-mir-7974 hsa-mir-4714 hsa-mir-4637
hsa-mir-6844 hsa-mir-5587 hsa-mir-1253 hsa-mir-4758 hsa-mir-6125 hsa-mir-3973 hsa-mir-4725 hsa-mir-4641 hsa-mir-6838 hsa-mir-933 hsa-mir-6870
